tardbp
Danio rerio, FishEnrichr library GO Biological Process 2018

Set type: genes annotated to a Gene Ontology biological process

Genes (50):
actn2b, ankrd1a, atp1a2a, cavin4b, ccdc78, chrna1, col15a1a, col6a1, desma, dmrt2a, dnajb6a, dnajb6b, golga2, hspg2, inpp5ka, inpp5kb, itga6a, lamc1, lgals2a, lmod3, msc, mstnb, myo18aa, myo18ab, myod1,
myog, myot, nphs1, pax3b, pbx2, pbx4, pleca, plod2, popdc2, popdc3, ppargc1a, pxna, qkia, rbfox1l, rbfox2, ret, ripor2, scube3, slc8a4a, smad4a, smo, spry4, stac3, tcf21, tm4sf5
